Batrachocottus multiradiatus: curated Gene Ontology annotations
Source: UniProt-GOA
Evidence codes: ISS sequence or structural similarity

G protein-coupled opsin signaling pathway (biological process, GO:0016056)
- rho (Rhodopsin): involved in, ISS

absorption of visible light (biological process, GO:0016038)
- rho: involved in, ISS

transducin-mediated opsin signaling pathway (biological process, GO:0141190)
- rho: involved in, ISS

11-cis retinal binding (molecular function, GO:0005502)
- rho: enables, ISS

G protein-coupled photoreceptor activity (molecular function, GO:0008020)
- rho: enables, ISS

membrane (cellular component, GO:0016020)
- rho: located in, ISS

photoreceptor disc membrane (cellular component, GO:0097381)
- rho: located in, ISS

plasma membrane (cellular component, GO:0005886)
- rho: located in, ISS
